Organism: Drosophila melanogaster
Source: Alliance of Genome Resources disease annotations
Evidence codes: IEA electronic annotation

Associated genes (1):
- iPLA2-VIA (calcium-independent phospholipase A2 VIA): implicated, CEA (iPLA2-VIA<null>) PMID:31548400; CEA (P{EPgy2}iPLA2-VIA<EY05103>) PMID:27630583; CEA (iPLA2-VIA<Δ174>) PMID:29909971 | implicated via orthology, IEA based on PLA2G6 (Hsa), Pla2g6 (Mmu)

Disease: Parkinson's disease 14
A late-onset Parkinson disease that has material basis in homozygous mutation in the PLA2G6 gene on chromosome 22q13.
Identifier: DOID:0060900
Synonyms: autosomal recessive Parkinson's disease 14; autosomal recessive Parkinson disease 14; PARK14
Parent terms: is a autosomal recessive disease; is a late onset Parkinson's disease; is a dystonia
